Set: Arthritis, Juvenile
Species: Homo sapiens
Database: Enrichr library PhenGenI Association 2021
Set type: genes mapped to variants associated with a trait
Resource: https://www.ncbi.nlm.nih.gov/gap/phegeni

Genes (137):
ADCY7, ADGRL2, ADRA1B, AIMP1P2, AJAP1, AKAP8P1, ALDH7A1P4, ANGPTL5, ANKRD55, ANO4, ARHGEF28, ATG16L1, ATP8A2P1, ATXN2L, CACNA1I, CARD9, CARINH, CMKLR1, COL11A1, CRB1, CSMD1, CTTNBP2, CXCR4, CYSLTR2, CYTH4,
CYTL1, DAG1, DCTD, DNAJA1P5, EIF3H, ENC1, ERAP2, FAM169BP, FBLN7, FNBP1, FOXL1, FUT2, GABRB3, GMEB2, GPR35, GSDMB, HDAC9, HLA-DRA, HLA-DRB9, HNRNPA1P36, HNRNPA1P4, HNRNPA1P41, HNRNPKP2, HPRT1P2, IGF1R,
IGF2, IGF2-AS, IGLJCOR18, IL10, IL21-AS1, IL23R, IL2RA, INS-IGF2, IRX1, JAK2, JKAMPP1, JMJD1C, JPH3, KEAP1, KLF17, LDB2, LDHAP1, LINC00460, LINC00536, LINC00603, LINC00824, LINC00839, LINC00892, LINC00977, LINC00993,
LINC01020, LINC01134, LINC01250, LMX1A, LOC101928516, LOC257396, LOC401478, LRRK2, LURAP1L, LURAP1L-AS1, MAPKAPK5P1, MAPRE1P1, MIR1305, MIR4772, MIR934, NKD1, NKX2-3, NPIPB6, NR3C1P1, OR14A16, OR9H1, PDE4A, PGAM4P2, PHTF1, PRICKLE2,
PSME2P2, PTGER4, REEP3, RIN3, RNA5SP326, RNU4ATAC2P, RPF2P2, RPL19P11, RPL23AP12, RPL31P59, RPL35AP7, RPL35P9, RPL39P30, RPS14P1, RPSAP64, SBK1, SLC25A28, SLC25A38P1, SLC9A4, SMAD3, SNORD61, SRRM1P3, SS18, STMN3, SUOX,
TIMMDC1, TNFSF15, TSBP1, VTCN1, WWOX, ZBTB7C, ZEB2P1, ZMIZ1, ZNF365, ZNF37BP, ZNF521, ZPBP2
